Organism: Homo sapiens
Source: Alliance of Genome Resources disease annotations
Evidence codes: IAGP association of genotype and phenotype; IEA electronic annotation; IEP expression pattern; IMP mutant phenotype

Associated genes (21):
- GSTM1 (glutathione S-transferase mu 1): implicated, IAGP PMID:20303013
- PRDM1 (PR/SET domain 1): marker, IEP PMID:22321048
- GSTT1 (glutathione S-transferase theta 1): implicated, IAGP PMID:20303013
- FCGR2A (Fc gamma receptor IIa): implicated, IAGP PMID:27282998
- BCL6 (BCL6 transcription repressor): implicated, IAGP PMID:11821949 | marker, IEP PMID:15701085
- MKI67 (marker of proliferation Ki-67): marker, IEP PMID:20919850
- SMURF2 (SMAD specific E3 ubiquitin protein ligase 2): implicated via orthology, IEA based on Smurf2 (Mmu)
- CD40 (CD40 molecule): implicated, IAGP PMID:20473910
- CD79B (CD79b molecule): implicated, IAGP PMID:31609782; IAGP PMID:28803429; IMP PMID:25708834; 1 more
- ICAM1 (intercellular adhesion molecule 1): marker, IEP PMID:12598355
- TP53 (tumor protein p53): implicated via orthology, IEA based on Trp53 (Mmu)
- MYD88 (MYD88 innate immune signal transduction adaptor): implicated, IAGP PMID:28803429; IAGP PMID:25347427; IAGP PMID:31609782
- CD22 (CD22 molecule): implicated, IMP PMID:25708834
- BCL2L2 (BCL2 like 2): marker, IEP PMID:28094768
- EZH2 (enhancer of zeste 2 polycomb repressive complex 2 subunit): marker, IEP PMID:28438623
- MTHFR (methylenetetrahydrofolate reductase): implicated, IAGP PMID:17712558
- CARD11 (caspase recruitment domain family member 11): implicated, IAGP PMID:18323416
- GSTP1 (glutathione S-transferase pi 1): implicated, IAGP PMID:19338043
- DICER1 (dicer 1, ribonuclease III): marker, IEP PMID:25195038
- IRF4 (interferon regulatory factor 4): marker, IEP PMID:15701085
- IL21R (interleukin 21 receptor): implicated, IAGP PMID:11821949

Shown not to apply (1):
- NFKBIA (NFKB inhibitor alpha): not implicated, IAGP PMID:15198731

Disease: diffuse large B-cell lymphoma
A large B-cell lymphoma that is consisting of medium-sized to large B cells with a diffuse growth pattern.
Identifier: DOID:0050745
Synonyms: diffuse histiocytic lymphoma; diffuse histiocytic lymphomas; diffuse large cell lymphoma; diffuse large-cell lymphomas; diffuse large lymphoid lymphoma; DLBCL
Parent terms: is a large B-cell lymphoma
